autophagosome assembly (GO:0000045)
Rattus norvegicus, miEAA, GO Annotations indirect mature

microRNAs (2):
- rno-miR-152-3p
- rno-miR-30a-5p
